iModulon: PprB iModulon
Species: Pseudomonas aeruginosa PAO1
Database: iModulonDB, dataset precise411
Regulator: PprB
Function: Flp pilus assembly protein
Category: Structural Components
Overlap with the known regulon: precision 25%, recall 100%
Method: independent component analysis of an RNA expression compendium
Expression variance explained: 0.81%

Member genes:
- PA1874: hypothetical protein [Cell wall/membrane/envelope biogenesis]
- PA1875: hypothetical protein [Cell wall/membrane/envelope biogenesis]
- PA1877: secretion protein [Cell wall/membrane/envelope biogenesis]
- PA1914: hypothetical protein [Cell motility]
- pprA (PA4293): two-component sensor PprA [Signal transduction mechanisms]
- tadG (PA4297): hypothetical protein [Function unknown]
- PA4298: hypothetical protein [Function unknown]
- tadD (PA4299): type II secretion system protein TadD [Intracellular trafficking, secretion, and vesicular transport]
- tadC (PA4300): type II secretion system protein TadC [Cell motility]
- tadB (PA4301): type II secretion system protein TadB [Intracellular trafficking, secretion, and vesicular transport]
- tadA (PA4302): ATPase TadA [Intracellular trafficking, secretion, and vesicular transport]
- tadZ (PA4303): hypothetical protein [Intracellular trafficking, secretion, and vesicular transport]
- rcpA (PA4304): type II/III secretion system protein [Intracellular trafficking, secretion, and vesicular transport]
- rcpC (PA4305): hypothetical protein [Intracellular trafficking, secretion, and vesicular transport]
- flp (PA4306): type IVb pilin Flp [Intracellular trafficking, secretion, and vesicular transport]
- PA4648: hypothetical protein [Function unknown]
- PA4649: hypothetical protein [Function unknown]
- PA4650: hypothetical protein [Function unknown]
- PA4651: pili assembly chaperone [Cell wall/membrane/envelope biogenesis]
- PA4652: hypothetical protein [Cell motility]
